Set: PMC5987716 F2
Species: Homo sapiens
Database: Enrichr library PFOCR Pathways 2023
Study: PMC5987716
Set type: genes read from a pathway figure of a published paper
Resource: https://pfocr.wikipathways.org/

Genes (10):
CAT HSF1 PRX PTEN SOD1 SOD2 SOD3 SRC TF TRF
